natural killer cell mediated cytotoxicity directed against tumor cell target (GO:0002420)
Homo sapiens, miEAA, GO Annotations indirect mature

microRNAs (1):
hsa-miR-335-5p
